GO term: protein kinase C binding
Species: Rattus norvegicus
Database: Gene Ontology annotations
Description: Binding to protein kinase C.
Identifier: GO:0005080
Synonyms: PKC alpha binding; PKC binding; PKC delta binding; PKC eta binding
Parent terms: is a protein kinase binding
Aspect: molecular function
Evidence codes: IBA biological aspect of ancestor; IDA direct assay; IEA electronic annotation; IPI physical interaction; ISO sequence orthology; ISS sequence or structural similarity

Genes annotated directly (30):
- Add3 (adducin 3): enables, IDA PMID:8442667
- Akt1 (AKT serine/threonine kinase 1): enables, IPI with Hmgb1 PMID:7488143; IPI with Akt3 PMID:7488143; IPI with Prkcd PMID:8755528; IEA
- Akt2 (AKT serine/threonine kinase 2): enables, IPI with Hmbs PMID:7488143; IPI with Akt3 PMID:7488143; IEA
- Akt3 (AKT serine/threonine kinase 3): enables, IPI with Akt1 PMID:7488143; IPI with Akt2 PMID:7488143; IEA
- C1qbp (complement C1q binding protein): enables, IDA PMID:11698413
- Cask (calcium/calmodulin dependent serine protein kinase): enables, IPI with Prkce PMID:17084383
- Casq2 (calsequestrin 2): enables, IDA PMID:10431815
- Cavin2 (caveolae associated protein 2): enables, IBA
- Cavin3 (caveolae associated protein 3): enables, IDA PMID:9054438; IBA; IEA; ISO
- Copb2 (coat protein complex I subunit beta 2): enables, IPI with Prkce PMID:9360998
- Fez1 (fasciculation and elongation protein zeta 1): enables, IPI with Prkcz PMID:9971736
- Glrx3 (glutaredoxin 3): enables, IDA PMID:10636891
- Irs1 (insulin receptor substrate 1): enables, IPI with UniProtKB:P28867 PMID:18285345
- Itgav (integrin subunit alpha V): contributes to, IEA; ISO
- Nell1 (neural EGFL like 1): enables, IDA PMID:10600492; IBA
- Nell2 (neural EGFL like 2): enables, IDA PMID:10600492; IBA
- Pawr (pro-apoptotic WT1 regulator): enables, IPI with Prkcz PMID:17219052
- Pdlim5 (PDZ and LIM domain 5): enables, IDA PMID:8940095
- Pick1 (protein interacting with PRKCA 1): enables, IDA PMID:15774468; ISS; IBA; IEA; 1 more
- Pld2 (phospholipase D2): enables, IPI with Prkcz PMID:16113073
- Prkd1 (protein kinase D1): enables, IPI with Prkce PMID:15652511
- Rack1 (receptor for activated C kinase 1): enables, IDA PMID:8302854; IBA; ISO
- Rbck1 (RANBP2-type and C3HC4-type zinc finger containing 1): enables, IPI with Prkca PMID:9514928; IPI with Prkcg PMID:9514928; IPI with Prkcz PMID:9514928; IPI with Prkce PMID:9514928; 1 more
- Sdc4 (syndecan 4): enables, IDA PMID:12571249
- Slc22a8 (solute carrier family 22 member 8): enables, IPI with Prkcz PMID:19028678
- Sqstm1 (sequestosome 1): enables, IPI with Prkcz PMID:12431995; ISS; IBA; IEA; 1 more
- Src (SRC proto-oncogene, non-receptor tyrosine kinase): enables, IPI with Prkca PMID:14751567; IPI with Prkcd PMID:15337529; IPI with Prkce PMID:19952103
- Srsf2 (serine and arginine rich splicing factor 2): enables, IPI with Prkcd PMID:19645017
- Trpv4 (transient receptor potential cation channel, subfamily V, member 4): enables, IDA PMID:20657843
- Ywhag (tyrosine 3-monooxygenase/tryptophan 5-monooxygenase activation protein, gamma): enables, ISS; IBA; IEA; ISO

Genes annotated directly: enables, IEA; ISO (8):
Abl1, Dact2, Dact3, Dsp, Hdac5, Itgb3, Plek, Prkd2

Genes annotated directly: enables, ISO (19):
Adcy4, Top2a, Tdg, Prkcsh, Hspb1, Tirap, Ccdc88a, Adcy6, Ldb3, Flna, Dact1, Pkn1, Twf2, Adam9, Marcks, Prkcb, Pkp2, Hdac9, Hdac7
